Organism: Canis lupus familiaris
Source: Gene Ontology annotations
Aspect: biological process
Evidence codes: IEA electronic annotation

Genes annotated directly: involved in, IEA (23):
ACER1 ACER2 ACER3 AGK ALOX12B ALOXE3 ARV1 CERK CERKL CERS2 CERS3 CERS4 CERS5 CERS6 GBA1 PSAP SMPD2 SMPD3 SMPD5 SPHK1 SPHK2 SPTSSA UGCG

Further genes annotated to more specific terms (85):
- A0A8I3NLS7
- A0A8I3Q0K3
- A0A8I3QII0
- A3GALT2 (alpha 1,3-galactosyltransferase 2)
- A4GALT (alpha 1,4-galactosyltransferase)
- ABCA8 (ATP binding cassette subfamily A member 8)
- ASAH1 (N-acylsphingosine amidohydrolase 1)
- ASAH2 (N-acylsphingosine amidohydrolase 2)
- B3GALT2 (beta-1,3-galactosyltransferase 2)
- B3GALT4 (beta-1,3-galactosyltransferase 4)
- B4GALNT1 (beta-1,4-N-acetyl-galactosaminyltransferase 1)
- B4GALT3 (beta-1,4-galactosyltransferase 3)
- B4GALT4 (beta-1,4-galactosyltransferase 4)
- B4GALT5 (beta-1,4-galactosyltransferase 5)
- B4GALT6 (beta-1,4-galactosyltransferase 6)
- CERS1 (ceramide synthase 1)
- CLN6 (CLN6 transmembrane ER protein)
- CLN8 (CLN8 transmembrane ER and ERGIC protein)
- CYP4F22 (cytochrome P450 family 4 subfamily F member 22)
- DEGS1
- DEGS2
- ELOVL1 (ELOVL fatty acid elongase 1)
- ELOVL2 (ELOVL fatty acid elongase 2)
- ELOVL3 (ELOVL fatty acid elongase 3)
- ELOVL4 (ELOVL fatty acid elongase 4)
- ELOVL5 (ELOVL fatty acid elongase 5)
- ELOVL6 (ELOVL fatty acid elongase 6)
- ELOVL7 (ELOVL fatty acid elongase 7)
- ENPP7 (ectonucleotide pyrophosphatase/phosphodiesterase 7)
- FA2H (fatty acid 2-hydroxylase)
- FUT7 (fucosyltransferase 7)
- FUT9 (fucosyltransferase 9)
- GALC (galactosylceramidase)
- GBA2 (glucosylceramidase beta 2)
- GBA3 (glucosylceramidase beta 3)
- GBGT1 (globoside alpha-1,3-N-acetylgalactosaminyltransferase 1)
- GLA (galactosidase alpha)
- GLB1 (galactosidase beta 1)
- GM2A (ganglioside GM2 activator)
- HACD1 (3-hydroxyacyl-CoA dehydratase 1)
- HACD2 (3-hydroxyacyl-CoA dehydratase 2)
- HACD3 (3-hydroxyacyl-CoA dehydratase 3)
- HACD4 (3-hydroxyacyl-CoA dehydratase 4)
- HEXA (hexosaminidase subunit alpha)
- HEXB (hexosaminidase subunit beta)
- KDSR (3-ketodihydrosphingosine reductase)
- NEU1 (neuraminidase 1)
- NEU2 (neuraminidase 2)
- NEU3 (neuraminidase 3)
- NEU4 (neuraminidase 4)
- ORMDL1
- ORMDL2
- ORMDL3
- OSBP (oxysterol binding protein)
- PLA2G15 (phospholipase A2 group XV)
- PLEKHA8 (pleckstrin homology domain containing A8)
- PLPP3 (phospholipid phosphatase 3)
- PNPLA1 (patatin like phospholipase domain containing 1)
- SAMD8 (sterile alpha motif domain containing 8)
- SGMS1 (sphingomyelin synthase 1)
- SGMS2 (sphingomyelin synthase 2)
- SGPL1 (sphingosine-1-phosphate lyase 1)
- SGPP1 (sphingosine-1-phosphate phosphatase 1)
- SGPP2 (sphingosine-1-phosphate phosphatase 2)
- SMPD1 (sphingomyelin phosphodiesterase 1)
- SMPD4 (sphingomyelin phosphodiesterase 4)
- SMPDL3A (sphingomyelin phosphodiesterase acid like 3A)
- SMPDL3B (sphingomyelin phosphodiesterase acid like 3B)
- SPTLC1 (serine palmitoyltransferase long chain base subunit 1)
- SPTLC2 (serine palmitoyltransferase long chain base subunit 2)
- SPTLC3 (serine palmitoyltransferase long chain base subunit 3)
- ST3GAL1 (ST3 beta-galactoside alpha-2,3-sialyltransferase 1)
- ST3GAL2 (ST3 beta-galactoside alpha-2,3-sialyltransferase 2)
- ST6GALNAC3 (ST6 N-acetylgalactosaminide alpha-2,6-sialyltransferase 3)
- ST6GALNAC4 (ST6 N-acetylgalactosaminide alpha-2,6-sialyltransferase 4)
- ST6GALNAC5 (ST6 N-acetylgalactosaminide alpha-2,6-sialyltransferase 5)
- ST6GALNAC6 (ST6 N-acetylgalactosaminide alpha-2,6-sialyltransferase 6)
- ST8SIA2 (ST8 alpha-N-acetyl-neuraminide alpha-2,8-sialyltransferase 2)
- ST8SIA3 (ST8 alpha-N-acetyl-neuraminide alpha-2,8-sialyltransferase 3)
- ST8SIA4 (ST8 alpha-N-acetyl-neuraminide alpha-2,8-sialyltransferase 4)
- ST8SIA6 (ST8 alpha-N-acetyl-neuraminide alpha-2,8-sialyltransferase 6)
- TLCD3B (TLC domain containing 3B)
- TM9SF2 (transmembrane 9 superfamily member 2)
- UGT8 (UDP glycosyltransferase 8)
- VPS54 (VPS54 subunit of GARP complex)

GO term: sphingolipid metabolic process
The chemical reactions and pathways involving sphingolipids, any of a class of lipids containing the long-chain amine diol sphingosine or a closely related base (a sphingoid).
Identifier: GO:0006665
Synonyms: sphingolipid metabolism
Parent terms: is a lipid metabolic process
Child terms with annotated genes: sphinganine-1-phosphate metabolic process (1); ceramide metabolic process (77); sphingomyelin metabolic process (19); glycosphingolipid metabolic process (43); sphingolipid biosynthetic process (71); sphingolipid catabolic process (26); sphingoid metabolic process (16)
